Organism: Mus musculus (genes given as human orthologs)
Source: Harmonizome dataset ENCODE Histone Modification Site Profiles
Set type: histone modification site profile
Association: gene-histone modification site profile associations by modification of histone near gene in cell line
Measurement: histone DNA-binding by ChIP-seq

Genes (331):
FASN, DRC3, DEF6, RND2, TICAM1, MAGT1, SLC25A23, EPHB4, RAB1A, ZNF280D, TMEM37, USP42, IFITM2, ITGA3, TNIP1, GPM6A, MIR181C, TOP3A, SYNGR2, ACSBG2, WBP1, KAT6A, CDCA4, LYRM1, TGM1,
PIM1, SCUBE3, IFITM5, MME, MAP3K3, FAM168B, MIR5100, EWSR1, SETX, SEMA4B, FBXW10, H3-3A, MS4A10, MIR22HG, MIR22, RFC5, PRPSAP2, ELOB, P3H3, UBALD2, SNRNP25, LRP6, COX7A2L, KCNRG, BEX3,
CUL7, SPATS1, CASKIN1, GPT2, MAPK1IP1L, MIR182, PPP1R11, KMT2B, APOBEC2, PPP2R1A, PCSK1N, HEATR6, ZNF428, RSPH9, AGPAT4, STRA8, KLHL34, FLOT2, SOWAHD, MCRIP2, MSH6, RRP36, RAB5A, PRAM1, TBC1D24,
SMCR8, DIPK2A, TXNDC2, TMEM253, PRELID3B, WTAP, DUSP1, PIPOX, HSD17B11, MSLN, FLII, GSTA4, BOLA3, CCDC117, PANK3, MIDEAS, TEX46, PORCN, TMUB1, MNT, PPP2R5B, CALM2, BRD4, USP24, WWC1,
RPL10A, FAM169A, C6orf120, ART5, CCNJL, PDHA1, VPS54, BIRC6, LZTS2, PPP2R5E, AVPI1, TRIM26, KAT2B, TOPBP1, REG4, NUDT3, C6orf62, NOTUM, IRF2BPL, HNRNPAB, METRN, DVL2, CRMP1, MRPS18B, MMRN2,
NOTCH4, NSMAF, FGF1, SCT, SPP1, LIMK1, ARHGEF19, MOG, MIR96, COG1, PKMYT1, OGT, KANK2, SRF, SEMA6C, ANXA6, PHF10, GPX2, PALM3, GPSM3, KANK1, EPHX3, SKA2, ERF, PPP4R1,
EIF4A2, AGO2, ATCAY, PTGFRN, ZNF598, TOM1L1, NCBP3, DDOST, KDM6B, QKI, PLCXD1, NPTN, ZNF169, CRB3, LRRC2, ZNF346, STARD3NL, ZMYND8, CHMP4B, MICOS13, SLC43A1, COBL, PBX2, ALG13, SMOC2,
SLC30A2, FGF11, SSR4, MYL12A, VAT1, KAT6B, PPM1D, TUBB, TRMT61B, BLTP3B, ATAD5, PDK2, TSIX, CENPQ, USP39, GBX2, BRPF3, MDC1, MIEF2, CUEDC2, ELOVL6, TAGLN3, RUFY1, GRB2, UQCRB,
IDH3G, AFMID, DUSP3, ABHD17B, UBE2K, MIR301A, LRCH3, ZBTB12, SUPT6H, PPP3R1, SLC37A4, USP34, SATB1, TKFC, PPP1R21, ZSWIM4, NDUFV3, HSPBP1, HNRNPM, CCDC136, KLF2, MIR183, SLC16A13, RPS6KA1, RNF13,
EBI3, VWA8, NDUFC2, TBX3, TOM1L2, HDAC6, ZFP36L2, ANGPTL4, WBP2, PLIN3, UQCC6, RAB11B, RARA, MAP3K4, NIP7, RHOT1, NFYA, ZFP57, MRPL48, TK1, DUS1L, AKAP8, ZNF341, THG1L, SLC8B1,
STUB1, PLEKHM1, CDKL3, RAB34, ARL6IP1, RAB6A, ZNF219, COG8, SDF2, BTBD9, IGLL1, SYNGR3, GRTP1, MPV17L2, FOXN2, DLL1, UBE2B, KDM5B, MIR181D, AKAP19, F11R, PRKAR2A, DNAH2, PYCR1, GALK1,
YWHAE, SLC29A1, SENP3, BAIAP2, BRF1, FASTK, LAMA1, OARD1, C9orf85, TRIM25, STON1, KLHDC8A, MTCL1, ZKSCAN1, ZNF180, MLLT11, MMUT, KANK3, CD80, CD2AP, STK10, ABCB7, RNPS1, TMSB4X, ZBTB33,
RPS10, ATL2, ATP6AP2, HADH, WDR27, SRC, GMPPA, CAVIN3, TNS3, MIR202, SCAF8, SHISAL2A, F2RL1, CDKN3, TXLNG, G2E3, COX7A2, CROT, RHBDD3, ART1, NSD1, ZFR2, TEFM, MLLT1, RPL36,
HSPB9, GLP1R, CDC42SE1, RFX2, TFB1M, MTMR4

Set: H3K4me1_ES-E14_mm9_1
